GO term: negative T cell selection
Species: Canis lupus familiaris
Database: Gene Ontology annotations
Description: The process of elimination of immature T cells which react strongly with self-antigens.
Identifier: GO:0043383
Synonyms: negative T lymphocyte selection; negative T-cell selection; negative T-lymphocyte selection
Parent terms: is a T cell selection
Child terms with annotated genes: negative thymic T cell selection (3)
Aspect: biological process
Evidence codes: IEA electronic annotation

Genes annotated directly (1):
- THEMIS (thymocyte selection associated): involved in, IEA

Further genes annotated to more specific terms (3):
AIRE, CCR7, GLI3
